Organism: Xenopus laevis
Source: Alliance of Genome Resources disease annotations
Evidence codes: IEA electronic annotation

Associated genes (2):
- setbp1.L (SET binding protein 1 L homeolog): implicated via orthology, IEA based on SETBP1 (Hsa)
- setbp1.S (SET binding protein 1 S homeolog): implicated via orthology, IEA based on SETBP1 (Hsa)

Disease: Schinzel-Giedion syndrome
An ectodermal dysplasia characterized by distinctive facial features, hydronephrosis, severe developmental delay, typical skeletal malformations, genital and cardiac anomalies, and increased tumor prevalence that has material basis in heterozygous mutation in the SETBP1 gene on chromosome 18q12.3.
Identifier: DOID:0070509
Synonyms: Schinzel-Giedion midface-retraction syndrome; SGS
Parent terms: is a autosomal dominant disease; is a intellectual disability; is a ectodermal dysplasia; is a Malformed Nails; is a Congenital Hand Deformities; is a Craniofacial Abnormalities
